Relations of Homo sapiens BIRC8 in MSigDB transcription factor motif sets, through Pathway Commons

BIRC8 has its expression controlled by CUX1; GATA1; IRF1; MEF2A; TP53.